Organism: Drosophila melanogaster
Source: Gene Ontology annotations
Aspect: biological process
Evidence codes: IBA biological aspect of ancestor

Genes annotated directly (1):
- TrpA1 (Transient receptor potential cation channel A1): involved in, IBA

Further genes annotated to more specific terms (13):
- CG2076 (uncharacterized protein)
- nan (nanchung)
- Mics1 (Mitochondrial morphology and cristae structure 1)
- Ca-alpha1D (Ca[2+]-channel protein alpha[[1]] subunit D)
- RyR (Ryanodine receptor)
- cac (cacophony)
- Plc21C (Phospholipase C at 21C)
- iav (inactive)
- CG8060 (uncharacterized protein)
- Itpr (Inositol 1,4,5,-trisphosphate receptor)
- norpA (no receptor potential A)
- KaiR1D (Kainate-type ionotropic glutamate receptor subunit 1D)
- sl (small wing)

GO term: calcium ion transmembrane import into cytosol
A process in which a calcium ion is transported from one side of a membrane to the other into the cytosol by means of some agent such as a transporter or pore.
Identifier: GO:0097553
Parent terms: is a calcium ion transmembrane transport
Child terms with annotated genes: release of sequestered calcium ion into cytosol (8); calcium ion import across plasma membrane (5)
